# mRNA polyadenylation (GO:0006378)

Organism: Caenorhabditis elegans
Source: WormEnrichr library GO Biological Process 2018
Set type: genes annotated to a Gene Ontology biological process

Genes (11):
cpsf-1, fipp-1, gld-4, ssup-72, pcf-11, clpf-1, pap-2, pap-1, pfs-2, cpsf-3, pap-3
